Organism: Saccharomyces cerevisiae
Source: TFLink, small-scale evidence

Targets (7):
- DOG2 (2-deoxyglucose-6-phosphatase): tag visualisation by enzyme assay [Yeastract]; PMID 11404322, 24170807
- ENA1 (Na(+)/Li(+)-exporting P-type ATPase ENA1): tag visualisation by enzyme assay [Yeastract]; PMID 17023428, 24170807
- FLO11 (Flo11p): northern blot,tag visualisation by enzyme assay [Yeastract]; PMID 15466424, 12024013, 24170807
- FET3 (ferroxidase FET3): enzymatic study,tag visualisation by enzyme assay [Yeastract]; PMID 18625204, 17553578, 24170807
- PHO89 (Pho89p): tag visualisation by enzyme assay [Yeastract]; PMID 24170807, 25266663
- SUC2 (beta-fructofuranosidase SUC2): enzymatic study [Yeastract]; PMID 12024013, 11404322, 24170807
- ZRT1 (high-affinity Zn(2+) transporter ZRT1): tag visualisation by enzyme assay [Yeastract]; PMID 18625204, 18625210, 24170807, 18625209

Transcription factor: NRG2 (Nrg2p)
